microRNA set: PKR
Species: Mus musculus
Database: miEAA, NPInter precursor

microRNAs (2):
mmu-mir-125a mmu-mir-1906-1
